Organism: Homo sapiens
Source: miEAA, miRPathDB Reactome mature

microRNAs (1):
hsa-miR-335-5p

microRNA set: Initial triggering of complement
